GeneRIF Biological Term Annotations
Organism: Homo sapiens
Source: Harmonizome
Statements describing functions of genes distilled from biomedical publications

BAX, CASP8 (teeeth)
PCK1, PPARG, SOS1, SOS2 (sos2; son of sevenless homolog 2 (Drosophila).  (NCBI Entrez Gene Database, 6655))
EGFR, TUBB3 (e21)
AKT1, AKT2, SGK3 (pfk2)
CDKN1A, OLR1, TERT, TP53 (ellagic)
CIITA, PSMC3 (s6a)
ARRB1, MIR525, TXN, ZNF395 (mir5253p)
LCK, PTPRC (sd10)
CAMK2G, NFKB1 (berbamine; An isoquinoline that has formula C37H40N2O6. (Chemical Entities of Biological Interest Ontology, CHEBI_3063))
APP, B2M, PSEN1, TMED10 (tmp21)
LITAF, RUNX1 (pig7)
MIR21, SIDT1 (sidt1)
PLK3, POLR2A (thr4)
HPSE, SDC1 (sst0001)
ARG1, CA1 (metalloenzyme)
MIR330, MITF, TYR (mir3305p)
HBA1, TGFB1 (thrombophlebitis; A phlebitis that results from a blood clot in the vessel. (Human Disease Ontology, DOID_3875))
ARRB2, IL6, MAPK1, MC1R, PPP1R9B, SMPD1 (desipramine; A dibenzoazepine consisting of 10,11-dihydro-5H-dibenzo[b,f]azepine substituted on nitrogen with a 3-(methylamino)propyl group. (Chemical Entities of Biological Interest Ontology, CHEBI_47781))
F10, SMG1, STAU1 (smd)
ERCC1, CIAO2B, MMS19, CIAO3, SLC25A5 (mms19; MMS19 nucleotide excision repair homolog (S. cerevisiae).  (NCBI Entrez Gene Database, 64210))
COL7A1, IL31 (pruriginosa)
S1PR3, SHC3 (shc3; SHC (Src homology 2 domain containing) transforming protein 3.  (NCBI Entrez Gene Database, 53358))
AR, FOXC1, TRPV1 (ara)
BNIP3, IER3, NFE2L2, SELENOW (ier3; immediate early response 3. This gene functions in the protection of cells from Fas- or tumor necrosis factor type alpha-induced apoptosis. Partially degraded and unspliced transcripts are found after virus infection in vitro, but these transcripts are not found in vivo and do not generate a valid protein. [provided by RefSeq, Jul 2008] (NCBI Entrez Gene Database, 8870))
ADA, COMT, SGIP1, SLC2A1 (electroencephalogram)
PDE11A, PDE2A, PDE5A, PRKG1 (clitoral)
ESR1, MIR222 (mirn222)
NOD2, TLR4 (pab)
TBR1, BIRC5, IL12B, MIR196A2, TYR (susceptibilty)
HAS2, MIR23A (mir23a3p)
